zonula adherens assembly
Mus musculus, Gene Ontology annotations

Assembly of the zonula adherens, a cell-cell adherens junction which forms a continuous belt near the apex of epithelial cells.

Identifier: GO:0045186
Parent terms: is a adherens junction assembly; part of apical junction assembly
Aspect: biological process
Evidence codes: IMP mutant phenotype; ISO sequence orthology; ISS sequence or structural similarity

Genes annotated directly (2):
- Abi2 (abl interactor 2): involved in, ISS; ISO
- Dlg5 (discs large MAGUK scaffold protein 5): acts upstream of or within, IMP (occurs in ependymal cell) PMID:17765678
